# acidic amino acid transmembrane transporter activity (GO:0015172)

Organism: Mus musculus
Source: miEAA, GO Annotations indirect mature

microRNAs (19):
mmu-miR-129-5p, mmu-miR-15a-5p, mmu-miR-181a-5p, mmu-miR-24-3p, mmu-miR-26a-5p, mmu-miR-425-5p, mmu-miR-466d-5p, mmu-miR-466f, mmu-miR-466h-5p, mmu-miR-466i-5p, mmu-miR-466j, mmu-miR-466k, mmu-miR-466l-5p, mmu-miR-466m-5p, mmu-miR-466n-5p, mmu-miR-547-3p, mmu-miR-669m-5p, mmu-miR-696, mmu-miR-7b-5p
